Organism: Homo sapiens
Source: SMPDB, Enrichment Map gene sets

Genes (47):
ABCC8, ABCC9, ADRB1, ALG10B, ATP1A1, ATP1A2, ATP1A3, ATP1A4, ATP1B1, ATP1B2, ATP1B3, ATP1B4, ATP2A2, CACNA1C, CACNA1G, CACNA1H, CACNA2D2, CACNB1, CHRM2, DLG1, FXYD2, HCN4, KCNA5, KCND3, KCNE1,
KCNE2, KCNH2, KCNIP2, KCNJ11, KCNJ2, KCNJ3, KCNJ4, KCNJ5, KCNJ8, KCNK1, KCNQ1, PLN, PRKACA, PRKAR1A, RYR2, SCN5A, SLC8A1, SNTA1, SNTB1, SNTB2, TPM1, TPM2

Pathway: Bupranolol Action Pathway
Identifier: SMP0000670
